muscular dystrophy-dystroglycanopathy type B1
Caenorhabditis elegans, Alliance of Genome Resources disease annotations

A congenital muscular dystrophy characterized by muscle weakness, cognitive impairment and brain abnormalities and has material basis in mutation to the POMT1 gene that encodes O-mannosyltransferase.

Identifier: DOID:0050588
Synonyms: CMD due to dystroglycanopathy; congenital muscular dystrophy-dystroglycanopathy with impaired intellectual development, type B1; congenital muscular dystrophy, POMT1-related; MDDGB1; MUSCULAR DYSTROPHY-DYSTROGLYCANOPATHY (CONGENITAL WITH IMPAIRED INTELLECTUAL DEVELOPMENT), TYPE B, 1; muscular dystrophy-dystroglycanopathy (congenital with impaired intellectual impairment), type B, 1
Parent terms: is a autosomal recessive disease; is a muscular dystrophy-dystroglycanopathy type B; is a intellectual disability
Evidence codes: IEA electronic annotation

Associated genes (17):
- bgnt-1.1 (I-beta-1,3-N-acetylglucosaminyltransferase): implicated via orthology, IEA based on B4gat1 (Mmu)
- bgnt-1.2 (B3GNT1, Beta-1,3-N-acetylGucosamiNylTransferase 1, homolog): implicated via orthology, IEA based on B4gat1 (Mmu)
- bgnt-1.3 (B3GNT1, Beta-1,3-N-acetylGucosamiNylTransferase 1, homolog): implicated via orthology, IEA based on B4gat1 (Mmu)
- bgnt-1.4 (B3GNT1, Beta-1,3-N-acetylGucosamiNylTransferase 1, homolog;Glyco_trans_2-like domain-containing protein): implicated via orthology, IEA based on B4gat1 (Mmu)
- bgnt-1.5 (B3GNT1, Beta-1,3-N-acetylGucosamiNylTransferase 1, homolog): implicated via orthology, IEA based on B4gat1 (Mmu)
- bgnt-1.6 (B3GNT1, Beta-1,3-N-acetylGucosamiNylTransferase 1, homolog): implicated via orthology, IEA based on B4gat1 (Mmu)
- bgnt-1.7 (B3GNT1, Beta-1,3-N-acetylGucosamiNylTransferase 1, homolog): implicated via orthology, IEA based on B4gat1 (Mmu)
- bgnt-1.8 (B3GNT1, Beta-1,3-N-acetylGucosamiNylTransferase 1, homolog): implicated via orthology, IEA based on B4gat1 (Mmu)
- dgn-1 (Dystroglycan 1): implicated via orthology, IEA based on dag1 (Dre)
- dgn-2 (Peptidase S72 domain-containing protein): implicated via orthology, IEA based on dag1 (Dre)
- inpp-5K (Inositol polyphosphate 5-phosphatase): implicated via orthology, IEA based on inpp5ka (Dre)
- lge-1 (Glycosyltransferase-like protein LARGE): implicated via orthology, IEA based on Large1 (Mmu)
- T07A5.1 (uncharacterized protein): implicated via orthology, IEA based on Fktn (Mmu)
- T07D3.4 (Nucleotidyltransferase family protein;W02B3.4-like N-terminal domain-containing protein): implicated via orthology, IEA based on Fktn (Mmu)
- W02B3.4 (uncharacterized protein): implicated via orthology, IEA based on Fktn (Mmu)
- W02B3.7 (uncharacterized protein): implicated via orthology, IEA based on Fktn (Mmu)
- Y22D7AL.11 (W02B3.4-like N-terminal domain-containing protein): implicated via orthology, IEA based on Fktn (Mmu)
